# heart contraction

Organism: Mus musculus
Source: Gene Ontology annotations
Aspect: biological process
Evidence codes: IBA biological aspect of ancestor; IDA direct assay; IEA electronic annotation; IGI genetic interaction; IMP mutant phenotype; ISO sequence orthology

The multicellular organismal process in which the heart decreases in volume in a characteristic way to propel blood through the body.

Genes annotated directly (18):
- Sod1 (superoxide dismutase 1, soluble): acts upstream of or within, IMP PMID:10679476 | involved in, IEA; ISO
- Atg5 (autophagy related 5): acts upstream of or within, IMP PMID:17450150
- Nkx2-5 (NK2 homeobox 5): acts upstream of or within, IGI with Cdc42 PMID:21690310
- Rps6ka2 (ribosomal protein S6 kinase A2): acts upstream of or within, IDA PMID:16585392
- Slc1a1 (solute carrier family 1 (neuronal/epithelial high affinity glutamate transporter, system Xag), member 1): acts upstream of or within, IMP PMID:23361868
- Gata6 (GATA binding protein 6): involved in, IMP PMID:33443158
- Kcne1 (potassium voltage-gated channel, Isk-related subfamily, member 1): acts upstream of or within, IMP PMID:14561835
- Myl2 (myosin, light polypeptide 2, regulatory, cardiac, slow): acts upstream of or within, IDA PMID:8777429 | involved in, IDA PMID:10409661
- Actc1 (actin, alpha, cardiac muscle 1): involved in, IBA; IEA; ISO
- Trdn (triadin): acts upstream of or within, IMP PMID:19383796 | involved in, IMP PMID:22422768; IBA; IEA; ISO
- Tnni3 (troponin I, cardiac 3): involved in, IEA; ISO
- Dnm1l (dynamin 1-like): involved in, IMP PMID:20585624
- Gpx1 (glutathione peroxidase 1): acts upstream of or within, IMP PMID:12196344 | involved in, IEA; ISO
- Cdc42 (cell division cycle 42): acts upstream of or within, IGI with Nkx2-5 PMID:21690310
- Ace (angiotensin I converting enzyme): acts upstream of or within, IMP PMID:16585392
- Ext1 (exostosin glycosyltransferase 1): acts upstream of or within, IGI with Ext2 PMID:31365577
- Ext2 (exostosin glycosyltransferase 2): acts upstream of or within, IGI with Ext1 PMID:31365577
- Ankrd11 (ankyrin repeat domain 11): acts upstream of or within, IMP PMID:38951500

Genes annotated directly: involved in, IBA (5):
- Myl7 (myosin, light polypeptide 7, regulatory)
- Sgcd (sarcoglycan, delta (dystrophin-associated glycoprotein))
- Rangrf (RAN guanine nucleotide release factor)
- Sgcg (sarcoglycan, gamma (dystrophin-associated glycoprotein))
- Sgcz (sarcoglycan zeta)

Further genes annotated to more specific terms (73):
3425401B19Rik, Abcc9, Ank2, Atp1a3, Atp1b1, Cacna1c, Cacna1d, Cacna2d1, Cacnb2, Camk2d, Casq2, Cav3, Csrp3, Cxcr4, Dlg1, Dmd, Gaa, Gja5, Gpd1l, Grk2, Gsn, Kcna5, Kcnd3, Kcne2, Kcne3,
Kcne4, Kcne5, Kcnh2, Kcnj2, Kcnj5, Kcnj8, Kcnn2, Kcnq1, Klk1b1, Map2k3, Map2k6, Met, Mtor, Mybpc1, Mybpc3, Myh6, Myh7, Myl1, Myl3, Myl4, Nedd4l, Nup155, Pik3ca, Pkp2, Ppp1r13l,
Psen2, Ryr2, Scn1a, Scn1b, Scn2b, Scn3b, Scn4b, Scn5a, Slc8a1, Slc9a1, Smad5, Snta1, Srsf1, Tcap, Tnnc1, Tnni1, Tnni2, Tnnt2, Tpm1, Ttn, Uty, Vegfb, Zfas1

Identifier: GO:0060047
Synonyms: heart beating
Parent terms: is a heart process; part of blood circulation
Child terms with annotated genes: cardiac muscle contraction (79)
